Organism: Drosophila melanogaster
Source: Alliance of Genome Resources disease annotations
Evidence codes: IEA electronic annotation

Associated genes (2):
- THG (tRNA-histidine guanylyltransferase): implicated via orthology, IEA based on THG1 (Sce)
- Ufm1 (Ubiquitin-fold modifier 1): implicated, CEA (P{TRiP.GL00536}unspecified) PMID:26872069; CEA (P{TRiP.GL00536}unspecified) PMID:31914610

Further genes annotated to more specific terms (59):
- mre11 (meiotic recombination 11)
- Sil1 (Sil1 nucleotide exchange factor)
- Vps13D (Vacuolar protein sorting 13D)
- Aptx (aprataxin)
- Ir8a (Ionotropic receptor 8a)
- CAH6 (Carbonic anhydrase 6)
- mtDNA-helicase (mitochondrial DNA helicase)
- Coa7 (Cytochrome c oxidase assembly factor 7)
- p53 (p53)
- Msp300 (Muscle-specific protein 300 kDa)
- HDAC4 (Histone deacetylase 4)
- PCNA2 (Proliferating cell nuclear antigen 2)
- LpR2 (Lipophorin receptor 2)
- Wdr81 (WD repeat domain 81)
- CAH8 (Carbonic anhydrase 8)
- Uba5 (Ubiquitin-like activating enzyme 5)
- lt (light)
- CG8728 (uncharacterized protein)
- STUB1 (STIP1 homology and U-box containing protein 1)
- gkt (glaikit)
- PNKP (Polynucleotide kinase 3'-phosphatase)
- snz (snazarus)
- Ir25a (Ionotropic receptor 25a)
- XRCC1 (XRCC1)
- tefu (telomere fusion)
- Axs (Abnormal X segregation)
- betaTub56D (beta-Tubulin at 56D)
- Atg5 (Autophagy-related 5)
- fuss (fussel)
- CG41099 (uncharacterized protein)
- mt:ND1 (mitochondrial NADH-ubiquinone oxidoreductase chain 1)
- CG10026 (uncharacterized protein)
- Atg7 (Autophagy-related 7)
- beta-Spec (beta Spectrin)
- betaTub85D (beta-Tubulin at 85D)
- fh (frataxin)
- betaTub60D (beta-Tubulin at 60D)
- ATP8A (ATPase 8A)
- CAH7 (Carbonic anhydrase 7)
- betaTub97EF (beta-Tubulin at 97EF)
- PCNA (Proliferating cell nuclear antigen)
- CG7741 (uncharacterized protein)
- Coq8 (Coenzyme Q8)
- CAH9 (Carbonic anhydrase 9)
- Setx (Senataxin)
- Wwox (WW domain containing oxidoreductase)
- Vps13 (Vacuolar protein sorting 13)
- mei-41 (meiotic 41)
- yata (yata)
- CAH16 (Carbonic anhydrase 16)
- Rubicon (rubicon)
- Gdap2 (Gdap2)
- CG11593 (uncharacterized protein)
- CG3107 (uncharacterized protein)
- CAH5 (Carbonic anhydrase 5)
- Prx3 (Peroxiredoxin 3)
- Syt14 (Synaptotagmin 14)
- LpR1 (Lipophorin receptor 1)
- Hsc70-4 (Heat shock protein 70 cognate 4)

Disease: autosomal recessive cerebellar ataxia
A cerebellar ataxia that has material basis in autosomal recessive inheritance.
Identifier: DOID:0050950
Parent terms: is a autosomal recessive disease; is a cerebellar ataxia
Child terms with annotated genes: early-onset ataxia with oculomotor apraxia and hypoalbuminemia (1); Charlevoix-Saguenay spastic ataxia (1); cerebellar ataxia, impaired intellectual development, and dysequilibrium syndrome (14); autosomal recessive spinocerebellar ataxia 10 (1); Cayman type cerebellar ataxia (1); primary coenzyme Q10 deficiency 4 (1); autosomal recessive spinocerebellar ataxia 28 (1); autosomal recessive spinocerebellar ataxia 29 (1); autosomal recessive spinocerebellar ataxia 30 (1); autosomal recessive spinocerebellar ataxia 31 (1); autosomal recessive spinocerebellar ataxia 32 (1); autosomal recessive spinocerebellar ataxia 34 (6); Valence-Farazi cerebellar ataxia syndrome (1); autosomal recessive spinocerebellar ataxia 16 (1); autosomal recessive spinocerebellar ataxia 18 (2); autosomal recessive spinocerebellar ataxia 15 (1); autosomal recessive spinocerebellar ataxia 14 (1); autosomal recessive spinocerebellar ataxia 12 (1); autosomal recessive spinocerebellar ataxia 2 (1); autosomal recessive spinocerebellar ataxia 11 (1); autosomal recessive spinocerebellar ataxia 17 (1); autosomal recessive spinocerebellar ataxia 20 (1); mitochondrial DNA depletion syndrome 7 (1); Marinesco-Sjogren syndrome (1); autosomal recessive spinocerebellar ataxia 25 (1); autosomal recessive spinocerebellar ataxia 26 (1); ataxia-oculomotor apraxia 4 (1); familial isolated deficiency of vitamin E (1); autosomal recessive spinocerebellar ataxia 21 (1); autosomal recessive spinocerebellar ataxia 4 (2); autosomal recessive spinocerebellar ataxia 24 (1); autosomal recessive spinocerebellar ataxia 27 (1); autosomal recessive spinocerebellar ataxia 8 (1); ataxia telangiectasia (9); Friedreich ataxia (2); Autosomal Recessive Spinocerebellar Ataxia with Axonal Neuropathy (3)
